Organism: Homo sapiens
Source: Enrichr library Rummagene kinases
Set type: gene sets mined from supplementary tables of open-access papers
Resource: https://rummagene.com/

Genes (645):
DHX33, MT-CO3, SEC24B, RYBP, ACIN1, ZFHX3, SUZ12, RBM26, TAF1L, CDK11A, GPATCH8, TMCC1, PBRM1, ATXN7L1, LNPEP, KIF13B, FAM193A, SORBS3, POM121B, RNF44, ANKRD11, TSLIG3A, NSD3, MAST2, UBAP2L,
CDK11B, TAF15, BTBD7, RNF213, SERTAD2, MED13L, IGF2R, KMT2C, GIT2, SUPT7L, TLK1, CNTRL, ZNF592, MYO9B, ELK4, MARCHF6, MT-CO1, DPP8, ZNF852, RUNX1, FAM120A, PCBP2, DLGAP4, ZNF618, ZFP36L2,
LATS1, UTRN, ARID4B, PPM1L, XAB2, MARF1, FYCO1, FAM222B, SACS, DICER1, HNRNPH3, OSBP, ILF3, NEK9, WDR7, PRRC2B, HNRNPUL2, TNRC6C, SRRM1, TAF1, PPRC1, RIF1, HNRNPM, SMC1A, TNS1,
PLXND1, RBM43, POGZ, PUM2, ATRX, MON2, THOC2, CEP295, IPO11, INO80, SMARCA2, VPS13A, MAPRE2, NPEPPS, GNAQ, MEF2D, UBR4, HP1BP3, CNOT3, PLEKHA8P1, PIK3C2A, PTPN12, SCAF11, PCNT, ZNF445,
FBXO30, POLR2A, SPPL3, RBM41, FNDC3B, PSMD12, PPP2R5E, ZMYM3, ARHGAP17, GUF1, SON, ZNF585A, MT-ATP8, SMC4, MAP3K2, THADA, MT-ND2, RANBP10, EIF5B, CNOT4, ATRN, CLIP1, BOD1L1, GON4L, TULP4,
JMJD1C, SYMPK, TPP1, CTTNBP2NL, MMP2, KMT5B, AKIRIN2, RTF1, IKZF5, TTC3, POU2F1, DDI2, POLR3A, SKI, ARID1B, CCNYL2, PRPF8, UBR3, SYNJ1, ITPRIPL2, SNX29P2, MCM3AP, ELF4, CDKL5, TNRC6A,
PABPC1, NAF1, TERF2, STAU1, CBL, PHACTR4, GSE1, MT-ND5, UBE2K, RALGAPB, SETD1B, SKAP2, RBBP6, JARID2, SAP130, DCP1A, TAF4, WIPF1, NCOR1, AP1G1, KCTD9, ARIH1, ZKSCAN1, PRKACA, MTF1,
NCOA1, PEAK1, CEP170, PAK2, ERC1, PRR14L, PLEKHA8, POM121C, WNK1, SCAF4, SEC63, FAM120B, MYCBP2, PLAGL2, RBM33, IPO9, IREB2, CHD4, TUT7, ZKSCAN7, CASP8AP2, ANKFY1, CPEB3, ZNF106, HUWE1,
TET3, TCF7L2, NF1, SRP68, MTOR, BLTP1, ZNHIT6, LRCH3, MAST3, STX16, ALDH7A1, MSL2, TTC17, BRAF, ENG, CLEC16A, SCAF8, ADNP, SMG1, APBB1IP, RPRD2, ANKIB1, ETV6, ZNF770, PPIP5K1,
DHX36, ARHGAP26, RBM25, SLAIN2, MED1, MDC1, UCHL5, UBE4B, RBMS2, R3HDM1, ELF1, APC, SYNRG, ATXN2L, WASF2, ZC3H11B, EP300, GATAD2B, PARP1, EXOC6B, TUG1, ABL1, VAMP2, CIZ1, PHF3,
DROSHA, RNPEPL1, GSK3B, PROSER1, AFF4, PURB, CCP110, TRIP4, TAOK1, SUFU, RC3H1, USP24, MKLN1, ZEB2, MT-ND1, LUZP1, UTP20, ARID2, CCNYL1, PIK3CB, PCIF1, ANKRD12, GIGYF2, ASAP1, NFYA,
PIP5K1C, CAMTA2, SIMC1, PRDM2, ATN1, MT-ND4, SF3A1, KLF6, TMEM94, MED14, TRRAP, ZNF585B, FBXO11, USP14, SSH1, SMARCC2, KMT2E, PHIP, SHOC2, TASOR2, USP48, WDFY3, SAFB2, IFNAR1, GOLGB1,
CBFA2T2, ARID4A, TACC1, TNRC6B, CAMSAP1, NSD1, HERC2, LPP, PRKDC, PITPNB, IKZF4, KMT2D, MPHOSPH8, GAPVD1, CREBBP, BCORL1, R3HDM2, ZBTB7A, PABIR2, HERC1, GOLGA4, REV3L, SIRT1, OTUD4, ZNF292,
VPS13C, NPRL3, IGIP, DDX46, TARDBP, PGRMC2, SUPT6H, ZC3H11A, CHD6, HELZ, ZBED3, RAB14, PHKB, SETD1A, BRD4, TRAPPC9, ACVR1, ERCC5, CKAP5, RNF24, MAP4, AP2B1, DLG1, LRP1, PPP1R26,
ZNF800, RNF38, CNOT6, CSNK1D, YY1AP1, VPS13D, NFRKB, KAT6B, PCBP1, FEM1C, PHC3, CDK19, ANKRD17, NFIC, CUX1, SMG7, UTP3, ATXN1L, DTNBP1, SETD2, SREK1, PPM1D, DCAF1, USP4, SYVN1,
SPRED2, VPS13B, SIPA1L3, SMNDC1, NFATC1, ICE1, PHF21A, ASXL1, SMARCA4, TMEM214, MDN1, MLLT10, LARP1, KPNA1, CPSF7, ZBTB37, AKAP9, ZFAND3, HNRNPA3, BRD3, FMR1, MT-ND4L, MRTFB, INO80D, LRRK1,
RCOR3, NHLRC2, ZKSCAN8, PPTC7, ACTR2, RPTOR, ZC3H13, AGO1, MAP2K5, ELMO1, DDX42, PRRC2C, PABPC3, MBTPS2, TMEM131, TRIP11, ZNF362, CNOT1, MCOLN1, BMPR2, HTT, PATL1, HEATR6, CERT1, PIK3R1,
DENND1A, NCOA6, MGA, EP400, IQSEC1, ARID1A, MAML2, TET2, MACF1, NUCLEOLIN, EIF1, BPTF, MBD6, ZNF326, ATXN2, PRRC2A, PRR12, KPNA3, NUP160, PPARA, ZCCHC14, POM121, HIPK2, FOXJ2, RIPOR1,
UBN2, BRWD1, DIAPH1, AFF1, TSLIG3B, NUP214, TPR, MIDEAS, HCFC1, ZFHX2, KDM3B, UBR5, EIF2AK2, CSNK2A2, AKAP11, BIRC6, YLPM1, TUBGCP3, RAD50, PSKH1, USP34, UPF3B, PDE4A, CDK12, ASXL2,
TIAL1, AKAP13, ZNF236, UBXN7, MBTD1, KHSRP, CDK13, SP2, RFX7, BDP1, BICRAL, LARP4B, TUBGCP4, RMI1, MTX3, UACA, MYSM1, PDS5B, ZNF385A, MYO9A, SBNO1, DAP, CCNYL3, CTDNEP1, NIPBL,
SPEN, GCC2, GPR21, PTPN23, PIKFYVE, MT-CYB, ZZEF1, IPO8, SLC25A36, CHAMP1, CHD8, DENND4A, SLC12A6, TIMP2, INSIG2, DDX6, FTO, ZFC3H1, ABCC1, DNMT3A, ARHGAP35, ZNF609, ZNF407, RSF1, AHNAK,
MLLT1, FBXL20, SETD5, HEBP1, CBX5, HOOK3, NCOA2, HMBOX1, SPCS2, NCOA3, ATXN1, HNRNPA2B1, GPRIN3, SNRNP200, CCNK, CHERP, ATP11A, MOB3A, BAZ2B, BRD10, EPB41L2, EPS15L1, CRYBG3, SOCS5, ERCC6,
ZNF213, PPP2R2A, DGKH, TRIP12, ATF7IP, AGO3, NFAT5, NSRP1, TTBK2, DMXL2, USF3, SAFB, BAZ2A, NUFIP2, TNKS, LIG3, SNX27, HNRNPD, QSER1, CCDC82, C2CD3, TFCP2, LCOR, TOP1, KIF1B,
PCDHGA8, TGFB1, ASH1L, TANC2, MAML1, PTPN18, ZMYND8, ZNF865, XPO7, DOCK8, RAD54L2, EHBP1, NCOR2, ENTREP3, NUP188, HIPK1, TCOF1, ZNF384, BRWD3, BAZ1B, ATG2B, CDK5RAP2, FER, HIF1AN, FRYL,
TSHZ1, HECTD1, MTCL2, PAN3, EIF3A, KLF7, TRAF6, ATF7, WWP1, NAA25, CEP290, NIN, PLD1, MT-CO2, NUDT3, AGO4, GGNBP2, DST, WDR26, ZMIZ1, ZNF318, FOXN3, CPEB2, KMT2A, SOS1,
SRRM2, HIRA, ZC3H6, SUGT1, SFT2D2, CHD2, KAT6A, EMSY, RREB1, MAML3, CREB3L2, CCSER2, UGGT1, SIN3A, SNX29, MT-ATP6, ANP32B, SEC24A, MORC2, NOM1

Gene list: PMC8133874-NIHMS1693697-supplement-4.xlsx-Gene Module 25-AAK1 AAK1
Study: PMC8133874
